PDSS2 (Homo sapiens): relations recorded in curated interaction databases

PDSS2 interacts with ACAD9 (IntAct/BioGRID) [PMID 28514442, 33961781]; ACAT1 (BioGRID) [PMID 33961781]; APP (BioGRID) [PMID 21832049]; CCDC90B (BioGRID) [PMID 32877691]; COX5B (BioGRID) [PMID 33961781]; DDX39A (BioGRID) [PMID 32393512]; ELAVL1 (BioGRID) [PMID 19322201]; FDPS (IntAct/BioGRID) [PMID 28514442, 33961781]; H2AP (BioGRID) [PMID 33961781]; HNF4A (BIND) [PMID 14988562]; ISCA1 (BioGRID) [PMID 33961781]; LINC02872 (BioGRID) [PMID 33961781]; MCCD1 (BioGRID) [PMID 33961781]; MCUR1 (BioGRID) [PMID 32877691]; MRPS24 (BioGRID) [PMID 33961781]; MRPS25 (BioGRID) [PMID 33961781]; NPTN (BioGRID) [PMID 33961781]; OXLD1 (IntAct/BioGRID) [PMID 26186194, 28514442, 33961781]; PCSK1N (BioGRID) [PMID 33961781]; SDHA (IntAct/BioGRID) [PMID 28514442, 33961781]; THEM4 (IntAct/BioGRID) [PMID 28514442, 33961781]; UQCRFS1 (BioGRID) [PMID 33961781].